# GO0071577 zinc ion transmembrane transport

Organism: Mus musculus
Source: miEAA, miRWalk GO mature

microRNAs (8):
mmu-miR-136-5p mmu-miR-149-5p mmu-miR-15a-5p mmu-miR-190a-5p mmu-miR-26a-5p mmu-miR-30e-5p mmu-miR-34b-5p mmu-miR-425-5p
